microRNA set: Hepatitis b chronic
Species: Homo sapiens
Database: miEAA, MNDR precursor

microRNAs (414):
hsa-let-7b, hsa-let-7c, hsa-let-7d, hsa-let-7e, hsa-let-7g, hsa-let-7i, hsa-mir-100, hsa-mir-106a, hsa-mir-106b, hsa-mir-107, hsa-mir-10a, hsa-mir-10b, hsa-mir-1179, hsa-mir-1180, hsa-mir-1181, hsa-mir-1183, hsa-mir-1202, hsa-mir-1207, hsa-mir-1224, hsa-mir-1227, hsa-mir-1228, hsa-mir-1229, hsa-mir-1231, hsa-mir-1234, hsa-mir-1236,
hsa-mir-1245a, hsa-mir-1245b, hsa-mir-1246, hsa-mir-1247, hsa-mir-1249, hsa-mir-1256, hsa-mir-1258, hsa-mir-125a, hsa-mir-126, hsa-mir-1260a, hsa-mir-1266, hsa-mir-127, hsa-mir-1271, hsa-mir-1273c, hsa-mir-1275, hsa-mir-1286, hsa-mir-1287, hsa-mir-1290, hsa-mir-1293, hsa-mir-1296, hsa-mir-1297, hsa-mir-1299, hsa-mir-1301, hsa-mir-1303, hsa-mir-1305,
hsa-mir-130a, hsa-mir-130b, hsa-mir-132, hsa-mir-1322, hsa-mir-1323, hsa-mir-133b, hsa-mir-134, hsa-mir-135b, hsa-mir-136, hsa-mir-137, hsa-mir-139, hsa-mir-140, hsa-mir-141, hsa-mir-142, hsa-mir-143, hsa-mir-144, hsa-mir-145, hsa-mir-1469, hsa-mir-146a, hsa-mir-146b, hsa-mir-1471, hsa-mir-147a, hsa-mir-147b, hsa-mir-148a, hsa-mir-148b,
hsa-mir-149, hsa-mir-150, hsa-mir-151a, hsa-mir-151b, hsa-mir-152, hsa-mir-154, hsa-mir-155, hsa-mir-15a, hsa-mir-15b, hsa-mir-16-1, hsa-mir-17, hsa-mir-181c, hsa-mir-181d, hsa-mir-182, hsa-mir-1827, hsa-mir-183, hsa-mir-184, hsa-mir-185, hsa-mir-186, hsa-mir-187, hsa-mir-188, hsa-mir-18a, hsa-mir-18b, hsa-mir-1909, hsa-mir-190a,
hsa-mir-190b, hsa-mir-191, hsa-mir-1915, hsa-mir-192, hsa-mir-193a, hsa-mir-193b, hsa-mir-195, hsa-mir-196b, hsa-mir-197, hsa-mir-198, hsa-mir-199b, hsa-mir-19a, hsa-mir-200a, hsa-mir-200b, hsa-mir-200c, hsa-mir-202, hsa-mir-204, hsa-mir-205, hsa-mir-206, hsa-mir-208a, hsa-mir-208b, hsa-mir-20a, hsa-mir-20b, hsa-mir-21, hsa-mir-211,
hsa-mir-2110, hsa-mir-212, hsa-mir-214, hsa-mir-215, hsa-mir-216a, hsa-mir-216b, hsa-mir-217, hsa-mir-22, hsa-mir-221, hsa-mir-222, hsa-mir-223, hsa-mir-224, hsa-mir-2355, hsa-mir-23a, hsa-mir-23b, hsa-mir-25, hsa-mir-26b, hsa-mir-27a, hsa-mir-27b, hsa-mir-28, hsa-mir-2861, hsa-mir-296, hsa-mir-297, hsa-mir-298, hsa-mir-299,
hsa-mir-29a, hsa-mir-29c, hsa-mir-300, hsa-mir-301a, hsa-mir-301b, hsa-mir-302a, hsa-mir-302b, hsa-mir-302c, hsa-mir-302d, hsa-mir-302e, hsa-mir-302f, hsa-mir-30a, hsa-mir-30b, hsa-mir-30d, hsa-mir-30e, hsa-mir-31, hsa-mir-3148, hsa-mir-3151, hsa-mir-3163, hsa-mir-3186, hsa-mir-3196, hsa-mir-32, hsa-mir-320a, hsa-mir-320e, hsa-mir-323a,
hsa-mir-323b, hsa-mir-324, hsa-mir-325, hsa-mir-326, hsa-mir-328, hsa-mir-330, hsa-mir-331, hsa-mir-335, hsa-mir-337, hsa-mir-338, hsa-mir-339, hsa-mir-33a, hsa-mir-33b, hsa-mir-340, hsa-mir-342, hsa-mir-345, hsa-mir-346, hsa-mir-34a, hsa-mir-34b, hsa-mir-34c, hsa-mir-361, hsa-mir-362, hsa-mir-363, hsa-mir-365a, hsa-mir-365b,
hsa-mir-367, hsa-mir-369, hsa-mir-370, hsa-mir-371a, hsa-mir-372, hsa-mir-373, hsa-mir-374a, hsa-mir-374b, hsa-mir-375, hsa-mir-376b, hsa-mir-376c, hsa-mir-377, hsa-mir-378a, hsa-mir-378b, hsa-mir-378c, hsa-mir-378e, hsa-mir-378f, hsa-mir-378g, hsa-mir-378h, hsa-mir-378i, hsa-mir-379, hsa-mir-381, hsa-mir-382, hsa-mir-383, hsa-mir-384,
hsa-mir-3940, hsa-mir-409, hsa-mir-410, hsa-mir-411, hsa-mir-421, hsa-mir-422a, hsa-mir-423, hsa-mir-424, hsa-mir-425, hsa-mir-4257, hsa-mir-429, hsa-mir-4306, hsa-mir-431, hsa-mir-432, hsa-mir-433, hsa-mir-448, hsa-mir-449a, hsa-mir-449b, hsa-mir-449c, hsa-mir-450b, hsa-mir-451a, hsa-mir-451b, hsa-mir-452, hsa-mir-454, hsa-mir-455,
hsa-mir-483, hsa-mir-484, hsa-mir-485, hsa-mir-487a, hsa-mir-487b, hsa-mir-488, hsa-mir-489, hsa-mir-490, hsa-mir-491, hsa-mir-492, hsa-mir-493, hsa-mir-494, hsa-mir-495, hsa-mir-497, hsa-mir-498, hsa-mir-499a, hsa-mir-499b, hsa-mir-500a, hsa-mir-500b, hsa-mir-501, hsa-mir-502, hsa-mir-503, hsa-mir-504, hsa-mir-505, hsa-mir-506,
hsa-mir-507, hsa-mir-508, hsa-mir-510, hsa-mir-511, hsa-mir-513b, hsa-mir-513c, hsa-mir-517a, hsa-mir-517c, hsa-mir-518b, hsa-mir-518c, hsa-mir-518e, hsa-mir-518f, hsa-mir-519b, hsa-mir-519c, hsa-mir-519d, hsa-mir-519e, hsa-mir-520a, hsa-mir-520b, hsa-mir-520c, hsa-mir-520d, hsa-mir-520e, hsa-mir-520f, hsa-mir-520g, hsa-mir-520h, hsa-mir-522,
hsa-mir-523, hsa-mir-524, hsa-mir-525, hsa-mir-526b, hsa-mir-527, hsa-mir-532, hsa-mir-539, hsa-mir-542, hsa-mir-544a, hsa-mir-544b, hsa-mir-545, hsa-mir-548b, hsa-mir-548c, hsa-mir-551a, hsa-mir-552, hsa-mir-557, hsa-mir-561, hsa-mir-564, hsa-mir-567, hsa-mir-569, hsa-mir-570, hsa-mir-571, hsa-mir-572, hsa-mir-574, hsa-mir-575,
hsa-mir-577, hsa-mir-582, hsa-mir-583, hsa-mir-584, hsa-mir-589, hsa-mir-590, hsa-mir-591, hsa-mir-592, hsa-mir-593, hsa-mir-595, hsa-mir-596, hsa-mir-598, hsa-mir-599, hsa-mir-600, hsa-mir-601, hsa-mir-602, hsa-mir-603, hsa-mir-605, hsa-mir-608, hsa-mir-610, hsa-mir-611, hsa-mir-612, hsa-mir-614, hsa-mir-615, hsa-mir-616,
hsa-mir-617, hsa-mir-619, hsa-mir-621, hsa-mir-622, hsa-mir-624, hsa-mir-625, hsa-mir-627, hsa-mir-628, hsa-mir-629, hsa-mir-630, hsa-mir-632, hsa-mir-633, hsa-mir-635, hsa-mir-636, hsa-mir-637, hsa-mir-638, hsa-mir-640, hsa-mir-641, hsa-mir-642a, hsa-mir-642b, hsa-mir-646, hsa-mir-647, hsa-mir-648, hsa-mir-650, hsa-mir-652,
hsa-mir-654, hsa-mir-655, hsa-mir-657, hsa-mir-658, hsa-mir-659, hsa-mir-660, hsa-mir-661, hsa-mir-662, hsa-mir-663a, hsa-mir-663b, hsa-mir-668, hsa-mir-671, hsa-mir-675, hsa-mir-708, hsa-mir-711, hsa-mir-718, hsa-mir-744, hsa-mir-758, hsa-mir-760, hsa-mir-765, hsa-mir-766, hsa-mir-767, hsa-mir-769, hsa-mir-873, hsa-mir-874,
hsa-mir-885, hsa-mir-922, hsa-mir-92b, hsa-mir-93, hsa-mir-933, hsa-mir-935, hsa-mir-938, hsa-mir-942, hsa-mir-944, hsa-mir-95, hsa-mir-96, hsa-mir-98, hsa-mir-99a, hsa-mir-99b
